Compound: HEPTACHLOR EPOXIDE
Species: Homo sapiens
Database: DSigDB
Evidence: PubChem bioassay activity

Targets (1):
- NR1I2 (nuclear receptor subfamily 1 group I member 2): Potency 44.6684 uM
